SHISA4 (Homo sapiens): relations recorded in curated interaction databases

SHISA4 interacts with CHRM2 (IntAct/BioGRID) [PMID 28298427]; CNIH1 (IntAct/BioGRID) [PMID 32296183]; CYBC1 (IntAct/BioGRID) [PMID 32296183]; DESI1 (IntAct/BioGRID) [PMID 32296183]; MAL (IntAct/BioGRID) [PMID 32296183]; PDCD6 (BioGRID) [PMID 32878247]; SGTA (IntAct/BioGRID) [PMID 32296183]; TRIM67 (BioGRID) [PMID 36215168]; TSPAN33 (IntAct/BioGRID) [PMID 32296183]; UBE2V1 (IntAct/BioGRID) [PMID 32296183]; UPK1B (IntAct/BioGRID) [PMID 32296183]; YAP1 (IntAct/BioGRID) [PMID 35044719].